Relations of Homo sapiens YTHDF2 in curated interaction databases, through Pathway Commons

YTHDF2 interacts with ACBD5 (BioGRID) [PMID 34079125]; ACE2 (BioGRID) [PMID 36057605]; ACOT7 (BioGRID) [PMID 35008187]; AGL (BioGRID) [PMID 26344197]; AGO1 (BioGRID) [PMID 29395067]; AGO2 (BioGRID) [PMID 29395067]; AGO3 (BioGRID) [PMID 29395067]; AKAP1 (BioGRID) [PMID 34079125]; ALG13 (BioGRID) [PMID 29395067]; ANKHD1 (BioGRID) [PMID 29395067]; ANKRD17 (BioGRID) [PMID 29395067]; APP (BioGRID) [PMID 21832049]; ASPSCR1 (BioGRID) [PMID 26344197]; ATG13 (BioGRID) [PMID 35271311]; ATXN2 (BioGRID) [PMID 29395067]; ATXN2L (BioGRID) [PMID 29395067]; ATXN3 (BioGRID) [PMID 30455355]; B9D2 (IntAct/BioGRID) [PMID 26638075]; BAP1 (BioGRID) [PMID 35446349]; BCL6 (BioGRID) [PMID 35008187]; BMF (BioGRID) [PMID 33658012]; BMI1 (IntAct/BioGRID) [PMID 24457600, 34316702]; BMP2K (BioGRID) [PMID 29395067]; BRD7 (BioGRID) [PMID 30940648]; BSG (BioGRID) [PMID 34709727].
YTHDF2 interacts with BTRC (BioGRID) [PMID 36199071]; CAND1 (IntAct/BioGRID) [PMID 21145461]; CAPRIN1 (BioGRID) [PMID 29395067]; CASC3 (BioGRID) [PMID 29395067]; CBFB (BioGRID) [PMID 31253590]; CBS (BioGRID) [PMID 35499052]; CCNF (BioGRID) [PMID 36114006]; CELF1 (BioGRID) [PMID 29395067]; CEP19 (IntAct/BioGRID) [PMID 26638075]; CEP85 (BioGRID) [PMID 29395067]; CFTR (IntAct/BioGRID) [PMID 26618866, 36012204]; CIC (BioGRID) [PMID 29844126]; CLEC4D (BioGRID) [PMID 34709727]; CLEC4E (BioGRID) [PMID 34709727]; CNOT1 (BioGRID) [PMID 29395067]; CNOT10 (BioGRID) [PMID 29395067]; CNOT11 (BioGRID) [PMID 29395067]; CNOT2 (BioGRID) [PMID 29395067]; CNOT3 (BioGRID) [PMID 29395067]; CNOT4 (BioGRID) [PMID 29395067]; CNOT6 (BioGRID) [PMID 29395067]; CNOT6L (BioGRID) [PMID 29395067]; CNOT7 (BioGRID) [PMID 29395067]; CNOT8 (BioGRID) [PMID 29395067]; CNOT9 (BioGRID) [PMID 29395067].
YTHDF2 interacts with COPS5 (BioGRID) [PMID 31950832]; CPEB1 (IntAct/BioGRID) [PMID 35140242]; CPEB4 (BioGRID) [PMID 29395067]; CREBBP (BioGRID) [PMID 32238831]; CSDE1 (BioGRID) [PMID 29395067]; CTIF (BioGRID) [PMID 29395067]; CTSL (BioGRID) [PMID 34709727]; CUL3 (IntAct/BioGRID) [PMID 21145461, 35563538]; CYLD (BioGRID) [PMID 31067453]; DAZL (BioGRID) [PMID 29395067]; DCAF4 (BioGRID) [PMID 37689310]; DCP1A (BioGRID) [PMID 29395067]; DCP1B (BioGRID) [PMID 29395067]; DCTN1 (IntAct/BioGRID) [PMID 26638075]; DDRGK1 (BioGRID) [PMID 32807901]; DDX3X (BioGRID) [PMID 29395067]; DDX6 (BioGRID) [PMID 29395067]; DICER1 (IntAct) [PMID 21858095]; DYRK2 (IntAct/BioGRID) [PMID 32707033]; DZIP3 (BioGRID) [PMID 29395067]; EIF3A (BioGRID) [PMID 22863883]; EIF3H (BioGRID) [PMID 22863883]; EIF4A2 (BioGRID) [PMID 29395067]; EIF4E (BioGRID) [PMID 29395067]; EIF4E2 (BioGRID) [PMID 29395067].
YTHDF2 interacts with EIF4ENIF1 (BioGRID) [PMID 29395067]; EIF4G2 (BioGRID) [PMID 29395067]; EIF4G3 (BioGRID) [PMID 29395067]; ELAVL1 (BioGRID) [PMID 19322201]; EMC9 (BioGRID) [PMID 35271311]; ENG (IntAct) [PMID 31540324]; ENY2 (BioGRID) [PMID 35271311]; EPAS1 (BioGRID) [PMID 23275444]; ESR1 (IntAct/BioGRID) [PMID 21182205]; FAF1 (BioGRID) [PMID 28443643]; FAM120A (BioGRID) [PMID 29395067]; FAM120C (BioGRID) [PMID 29395067]; FAM98A (BioGRID) [PMID 29395067]; FBL (IntAct/BioGRID) [PMID 29568061, 34079125]; FBXO6 (BioGRID) [PMID 22268729]; FBXW7 (BioGRID) [PMID 33658012]; FMR1 (BioGRID) [PMID 29395067]; FN1 (IntAct/BioGRID) [PMID 19738201]; FUBP3 (BioGRID) [PMID 29395067]; FURIN (BioGRID) [PMID 34709727]; FXR1 (BioGRID) [PMID 29395067]; FXR2 (BioGRID) [PMID 29395067]; FZR1 (BioGRID) [PMID 33306668]; G3BP1 (BioGRID) [PMID 26777405, 29395067]; G3BP2 (BioGRID) [PMID 29395067].
YTHDF2 interacts with GABARAP (IntAct) [PMID 20562859]; GABRA1 (BioGRID) [PMID 36030824]; GARRE1 (BioGRID) [PMID 29395067]; GIGYF1 (BioGRID) [PMID 29395067]; GIPC1 (BioGRID) [PMID 35831314]; GLDC (BioGRID) [PMID 34244482]; GLE1 (BioGRID) [PMID 29395067]; GLI3 (IntAct/BioGRID) [PMID 35140242]; GRWD1 (BioGRID) [PMID 29991511]; GTPBP1 (BioGRID) [PMID 29395067]; HAPSTR1 (BioGRID) [PMID 33660365]; HDLBP (BioGRID) [PMID 36244648]; HELZ (BioGRID) [PMID 29395067]; HIPK4 (IntAct/BioGRID) [PMID 23602568]; HMBS (BioGRID) [PMID 26344197]; HNRNPA1 (BioGRID) [PMID 17643375]; HNRNPH1 (BioGRID) [PMID 17643375]; HNRNPU (BioGRID) [PMID 36752613]; HSD3B7 (BioGRID) [PMID 34079125]; IFITM1 (BioGRID) [PMID 34709727]; IFITM3 (BioGRID) [PMID 34709727]; IGF2BP1 (BioGRID) [PMID 29395067]; IGF2BP2 (BioGRID) [PMID 29395067]; INKA2 (BioGRID) [PMID 31081062]; IRAK1 (IntAct/BioGRID) [PMID 32707033].
YTHDF2 interacts with IRAK2 (IntAct) [PMID 21903422]; JUN (IntAct) [PMID 25609649]; KCNK3 (IntAct) [PMID 36012204]; KCTD10 (BioGRID) [PMID 31280863]; KIF14 (BioGRID) [PMID 31586073]; KIF1B (BioGRID) [PMID 29395067]; KIF1C (IntAct) [PMID 36931259]; KLF15 (IntAct/BioGRID) [PMID 35140242]; KLF16 (IntAct/BioGRID) [PMID 35140242]; KLF8 (IntAct/BioGRID) [PMID 35140242]; LARP4 (BioGRID) [PMID 29395067]; LARP4B (BioGRID) [PMID 29395067]; LRRK2 (IntAct) [PMID 31046837]; LSM12 (BioGRID) [PMID 29395067]; LSM14A (BioGRID) [PMID 29395067]; LSM14B (BioGRID) [PMID 29395067]; MACO1 (BioGRID) [PMID 29395067]; MAFB (BioGRID) [PMID 31822558]; MAGEA3 (BioGRID) [PMID 31267705]; MAGEL2 (BioGRID) [PMID 34265304]; MAP2K7 (IntAct/BioGRID) [PMID 32707033]; MAP3K14 (IntAct/BioGRID) [PMID 31980649, 32707033]; MAPK11 (BioGRID) [PMID 36736316]; MAPT (IntAct) [PMID 26269332]; MARF1 (BioGRID) [PMID 29395067].
YTHDF2 interacts with MCCC2 (BioGRID) [PMID 35831314]; MCM2 (BioGRID) [PMID 25963833]; MCRIP1 (BioGRID) [PMID 29395067]; MCRIP2 (BioGRID) [PMID 29395067]; MEPCE (BioGRID) [PMID 17643375, 29845934]; MERTK (IntAct/BioGRID) [PMID 35384245]; MEX3A (BioGRID) [PMID 29395067]; MEX3B (BioGRID) [PMID 29395067]; MKI67 (IntAct/BioGRID) [PMID 26949251]; MKRN2 (BioGRID) [PMID 29395067]; MOV10 (BioGRID) [PMID 29395067]; MYC (BioGRID) [PMID 29467282]; NAA40 (BioGRID) [PMID 33916271]; NBEAL2 (IntAct) [PMID 29187380]; NBR1 (BioGRID) [PMID 33545068]; NCAPH (BioGRID) [PMID 35271311]; NFX1 (BioGRID) [PMID 31059266]; NIN (BioGRID) [PMID 28718761]; NRBP2 (IntAct/BioGRID) [PMID 32707033]; NRCAM (BioGRID) [PMID 35831314]; NRP1 (BioGRID) [PMID 34709727]; NTRK1 (BioGRID) [PMID 25921289]; NUDT3 (BioGRID) [PMID 35831314]; NUFIP2 (BioGRID) [PMID 29395067]; NUP35 (BioGRID) [PMID 32344865].
YTHDF2 interacts with OGT (BioGRID) [PMID 32994395]; OTUB1 (IntAct/BioGRID) [PMID 26752685]; OTUD4 (BioGRID) [PMID 29395067]; PABPC1 (BioGRID) [PMID 29395067]; PABPC4 (BioGRID) [PMID 29395067]; PAIP2 (BioGRID) [PMID 29395067]; PAN2 (BioGRID) [PMID 29395067]; PAN3 (BioGRID) [PMID 29395067]; PATL1 (BioGRID) [PMID 29395067]; PDZD8 (BioGRID) [PMID 35271311]; PFDN1 (BioGRID) [PMID 29395067]; PHAX (BioGRID) [PMID 35271311]; PHB1 (BioGRID) [PMID 27025967]; PLEKHA4 (BioGRID) [PMID 31091453]; PLXNB2 (BioGRID) [PMID 36423520]; PML (BioGRID) [PMID 34795231]; POT1 (BioGRID) [PMID 20811636]; PPP1CA (BioGRID) [PMID 29669786]; PRKN (BioGRID) [PMID 32929329, 35509820, 35987950]; PRMT1 (BioGRID) [PMID 34728620]; PRRC2A (BioGRID) [PMID 29395067]; PRRC2B (BioGRID) [PMID 29395067]; PRRC2C (BioGRID) [PMID 29395067]; PTEN (BioGRID) [PMID 31685992]; PTK6 (IntAct/BioGRID) [PMID 31980649].
YTHDF2 interacts with PTPN23 (BioGRID) [PMID 35831314]; PUM1 (BioGRID) [PMID 29395067]; PUM2 (BioGRID) [PMID 29395067]; R3HDM1 (BioGRID) [PMID 29395067]; R3HDM2 (BioGRID) [PMID 29395067]; RAF1 (IntAct/BioGRID) [PMID 36244648, 37045861]; RB1CC1 (BioGRID) [PMID 34226595]; RBM39 (BioGRID) [PMID 28302793]; RBM47 (BioGRID) [PMID 29395067]; RBMS1 (BioGRID) [PMID 29395067]; RBMS2 (BioGRID) [PMID 29395067]; RC3H1 (BioGRID) [PMID 29395067, 30209976]; RC3H2 (BioGRID) [PMID 29395067, 30209976]; RIN3 (IntAct/BioGRID) [PMID 32552912]; RMC1 (IntAct/BioGRID) [PMID 33144569]; RNF113A (BioGRID) [PMID 35819319]; RNF2 (BioGRID) [PMID 24457600]; RNF214 (BioGRID) [PMID 29395067]; RPA1 (BioGRID) [PMID 24332808]; RPA2 (BioGRID) [PMID 24332808]; RPA3 (BioGRID) [PMID 24332808]; RPL10 (IntAct/BioGRID) [PMID 26496610]; RPS20 (BioGRID) [PMID 34079125]; RPS6KB2 (BioGRID) [PMID 25324306]; RTCB (BioGRID) [PMID 29395067].
YTHDF2 interacts with RTRAF (BioGRID) [PMID 29395067]; SAMD4A (IntAct) [PMID 36931259]; SAMD4B (BioGRID) [PMID 29395067]; SECISBP2 (BioGRID) [PMID 29395067]; SEPTIN7 (BioGRID) [PMID 26344197]; SERBP1 (BioGRID) [PMID 34079125]; SFPQ (BioGRID) [PMID 26344197]; SKP2 (BioGRID) [PMID 32267835]; SLC15A3 (IntAct/BioGRID) [PMID 30833792]; SLC16A11 (IntAct) [PMID 28666119]; SLC25A28 (IntAct/BioGRID) [PMID 30833792]; SMAD3 (IntAct/BioGRID) [PMID 18729074]; SMAP2 (BioGRID) [PMID 29395067]; SMG1 (BioGRID) [PMID 29395067]; SMG5 (BioGRID) [PMID 29395067]; SMG6 (BioGRID) [PMID 29395067]; SMG7 (BioGRID) [PMID 29395067]; SMG8 (BioGRID) [PMID 29395067]; SNRNP70 (BioGRID) [PMID 29802200]; SOX2 (BioGRID) [PMID 34732716]; STAU1 (BioGRID) [PMID 29395067, 36232890]; STK38L (IntAct) [PMID 30108113]; SYNCRIP (BioGRID) [PMID 29395067]; TARDBP (BioGRID) [PMID 20020773]; TDRD3 (BioGRID) [PMID 29395067].
YTHDF2 interacts with TGFBR2 (BioGRID) [PMID 28443643]; TIPARP (BioGRID) [PMID 35439318]; TMEM41B (BioGRID) [PMID 30352685]; TMPRSS2 (BioGRID) [PMID 34709727]; TMPRSS4 (BioGRID) [PMID 34709727]; TNKS1BP1 (BioGRID) [PMID 29395067]; TNRC6A (BioGRID) [PMID 29395067]; TNRC6B (BioGRID) [PMID 29395067]; TNRC6C (BioGRID) [PMID 29395067]; TOP3B (BioGRID) [PMID 29395067, 34709727]; TP53 (BioGRID) [PMID 32807901]; TRIM28 (BioGRID) [PMID 29955894]; TRIM56 (BioGRID) [PMID 29395067]; TRIM67 (BioGRID) [PMID 36215168]; TUT4 (BioGRID) [PMID 29395067]; UBAP2 (BioGRID) [PMID 29395067]; UBAP2L (BioGRID) [PMID 29395067]; UBE3A (BioGRID) [PMID 29511261]; UNK (BioGRID) [PMID 29395067]; UPF1 (BioGRID) [PMID 29395067]; USP10 (BioGRID) [PMID 29395067]; USP13 (BioGRID) [PMID 26344197]; USP14 (BioGRID) [PMID 30425250]; USP5 (BioGRID) [PMID 26344197]; VCAM1 (IntAct/BioGRID) [PMID 19738201, 22623428].
YTHDF2 interacts with VRK3 (BioGRID) [PMID 28927264]; WWOX (BioGRID) [PMID 30619736]; XPO1 (BioGRID) [PMID 26673895]; XRN1 (BioGRID) [PMID 29395067]; YBX3 (BioGRID) [PMID 29395067]; YTHDF1 (BioGRID) [PMID 29395067, 33961781]; YTHDF3 (BioGRID) [PMID 29395067, 35831314]; YWHAG (IntAct/BioGRID) [PMID 36931259]; YWHAH (IntAct/BioGRID) [PMID 36931259]; YWHAQ (IntAct/BioGRID) [PMID 36931259]; ZBTB18 (IntAct) [PMID 35800763]; ZC3H7A (BioGRID) [PMID 29395067, 30995489]; ZC3HAV1 (BioGRID) [PMID 29395067]; ZCCHC2 (BioGRID) [PMID 29395067]; ZFP36 (BioGRID) [PMID 29395067]; ZFP36L1 (IntAct) [PMID 36931259]; ZNF598 (BioGRID) [PMID 29395067]; ZRANB1 (BioGRID) [PMID 35944360]; ZYX (BioGRID) [PMID 34079125].